GO term: adenine biosynthetic process
Species: Aspergillus nidulans FGSC A4
Database: Gene Ontology annotations
Description: The chemical reactions and pathways resulting in the formation of adenine, 6-aminopurine, one of the five main bases found in nucleic acids and a component of numerous important derivatives of its corresponding ribonucleoside, adenosine.
Identifier: GO:0046084
Synonyms: adenine anabolism; adenine biosynthesis; adenine formation; adenine synthesis
Parent terms: is a purine nucleobase biosynthetic process; is a adenine metabolic process
Child terms with annotated genes: adenine salvage (1)
Aspect: biological process
Evidence codes: IBA biological aspect of ancestor; IEA electronic annotation

Genes annotated directly (3):
- ade1 (bifunctional aminoimidazole ribotide synthase/glycinamide ribotide synthase): involved in, IBA
- ANIA_04739 (phosphoribosylaminoimidazolesuccinocarboxamide synthase): involved in, IEA
- ANIA_10753 (phosphoribosylglycinamide formyltransferase): involved in, IEA

Further genes annotated to more specific terms (1):
- ANIA_09083 (adenine phosphoribosyltransferase APT1)
